Gene list: PMC4530307 F1
Species: Homo sapiens
Database: Enrichr library PFOCR Pathways 2023
Study: PMC4530307
Set type: genes read from a pathway figure of a published paper
Resource: https://pfocr.wikipathways.org/

Genes (20):
- PTTG1 (PTTG1 regulator of sister chromatid separation, securin)
- CENPE (centromere protein E)
- CD44 (CD44 molecule (IN blood group))
- CCNB1-PS
- HTATIP2 (HIV-1 Tat interactive protein 2)
- CENPK (centromere protein K)
- MYC (MYC proto-oncogene, bHLH transcription factor)
- E2F2 (E2F transcription factor 2)
- CDCA5 (cell division cycle associated 5)
- GTF2H1 (general transcription factor IIH subunit 1)
- CCNB1 (cyclin B1)
- HMMR (hyaluronan mediated motility receptor)
- CCNB2 (cyclin B2)
- TSG101 (tumor susceptibility 101)
- TP53 (tumor protein p53)
- THBS1 (thrombospondin 1)
- AURKB (aurora kinase B)
- CDKN2A (cyclin dependent kinase inhibitor 2A)
- DBF4 (DBF4-CDC7 kinase regulatory subunit)
- DGKZ (diacylglycerol kinase zeta)
